# positive regulation of vacuole fusion, non-autophagic

Organism: Schizosaccharomyces pombe
Source: Gene Ontology annotations
Aspect: biological process
Evidence codes: IMP mutant phenotype

Any process that increases the frequency, rate or extent of the fusion of two vacuole membranes to form a single vacuole.

Genes annotated directly (2):
- ptc4 (mitochondrial serine/threonine protein phosphatase PP2C catalytic subunit Ptc4): involved in, IMP PMID:10436019
- ypt7 (GTPase Ypt7): involved in, IMP PMID:19453973

Identifier: GO:0061191
Parent terms: is a regulation of vacuole fusion, non-autophagic; is a positive regulation of vacuole organization
Regulates: positively regulates vacuole fusion, non-autophagic
